GOBP_POSITIVE_REGULATION_OF_ORGAN_GROWTH
Homo sapiens, MSigDB 2026.2.Hs, GO biological process

positive regulation of organ growth

Exact source: GO:0046622

Members (36):
- BASP1 (brain abundant membrane attached signal protein 1)
- MIR548C (microRNA 548c)
- WT1 (WT1 transcription factor)
- MIR19B1 (microRNA 19b-1)
- BMPR1A (bone morphogenetic protein receptor type 1A)
- FGFR2 (fibroblast growth factor receptor 2)
- CDK1 (cyclin dependent kinase 1)
- MIR590 (microRNA 590)
- TBX20 (T-box transcription factor 20)
- YAP1 (Yes1 associated transcriptional regulator)
- MIR19A (microRNA 19a)
- ERBB4 (erb-b2 receptor tyrosine kinase 4)
- RBPJ (recombination signal binding protein for immunoglobulin kappa J region)
- MEF2C (myocyte enhancer factor 2C)
- ACACB (acetyl-CoA carboxylase beta)
- TBX2 (T-box transcription factor 2)
- EDN1 (endothelin 1)
- SMO (smoothened, frizzled class receptor)
- AKAP6 (A-kinase anchoring protein 6)
- MIR208A (microRNA 208a)
- ZFPM2 (zinc finger protein, FOG family member 2)
- MIR222 (microRNA 222)
- TGFBR3 (transforming growth factor beta receptor 3)
- IGF1 (insulin like growth factor 1)
- FGF2 (fibroblast growth factor 2)
- CCNB1 (cyclin B1)
- MIR199A1 (microRNA 199a-1)
- NOTCH1 (notch receptor 1)
- PROX1 (prospero homeobox 1)
- IGF2 (insulin like growth factor 2)
- MIR509-1 (microRNA 509-1)
- NRG1 (neuregulin 1)
- GLI1 (GLI family zinc finger 1)
- PIM1 (Pim-1 proto-oncogene, serine/threonine kinase)
- MIR204 (microRNA 204)
- BMP10 (bone morphogenetic protein 10)
